Deuteranomaly
Homo sapiens, Human Phenotype Ontology gene annotations

A type of anomalous trichromacy associated with abnormal M photopigment, such that the absorption spectrum is shifted toward L wavelengths. Affected individuals have difficulties distinguishing between red and green.

Identifier: HP:0011520
Synonyms: Deuteranomoly; Green-weak
Parent terms: is a Red-green dyschromatopsia; is a Anomalous trichromacy

Genes with this phenotype in their diseases (1):
- OPN1MW (opsin 1, medium wave sensitive): red-green color blindness (OMIM:303800)
